Organism: Mus musculus
Source: miEAA, miRWalk GO mature

microRNAs (10):
- mmu-miR-181a-5p
- mmu-miR-24-3p
- mmu-miR-26a-5p
- mmu-miR-7b-5p
- mmu-miR-324-3p
- mmu-miR-17-5p
- mmu-miR-503-5p
- mmu-miR-30e-5p
- mmu-miR-190a-5p
- mmu-miR-758-3p

microRNA set: GO0050850 positive regulation of calcium mediated signaling
